Organism: Homo sapiens
Source: Harmonizome dataset HMDB Metabolites of Enzymes
Set type: metabolite
Association: protein-metabolite associations by manual literature curation
Measurement: association by literature curation

Genes (42):
PLSCR1, PLD4, PLA2G3, ATP9A, PLA2G4A, ATP10B, PEBP4, PLD2, PLSCR3, PLA2G12B, PISD, ATP10A, ATP10D, ABHD4, ATP8B4, PLA2G10, ATP8B1, PLA2G1B, PLA2G2F, PEBP1, ATP8B3, ATP8A2, PLSCR5, ATP11A, PLA2G5,
ATP8B2, PLA2G6, CEPT1, SELENOI, PLD3, PLA2G4B, PLTP, ATP11B, PEMT, ATP8A1, PLSCR2, PLSCR4, ATP11C, PLA2G2E, NAPEPLD, PLA2G2D, PLD1

Set: PE(22:6(4Z,7Z,10Z,13Z,16Z,19Z)/22:1(13Z))
Link: http://www.hmdb.ca/metabolites/HMDB09700
